TFCP2L1 (transcription factor CP2 like 1)
Homo sapiens, RegNetwork

Targets (3):
UBP1, TFCP2L1, CYP11A1
